Organism: Homo sapiens
Source: MSigDB 2026.2.Hs, GO biological process

Members (11):
- ADGRG6 (adhesion G protein-coupled receptor G6)
- BMP10 (bone morphogenetic protein 10)
- FBN2 (fibrillin 2)
- FHL2 (four and a half LIM domains 2)
- FKBP1A (FKBP prolyl isomerase 1A)
- GREM1 (gremlin 1, DAN family BMP antagonist)
- HEY1 (hes related family bHLH transcription factor with YRPW motif 1)
- HEY2 (hes related family bHLH transcription factor with YRPW motif 2)
- RBP4 (retinol binding protein 4)
- TEK (TEK receptor tyrosine kinase)
- TGFBR3 (transforming growth factor beta receptor 3)

Gene list: GOBP_TRABECULA_FORMATION
trabecula formation
Exact source: GO:0060343
